Organism: Homo sapiens
Source: Probes & Drugs

Targets (5):
- HTT (huntingtin): biochemical pActivity 5.0
- AMPC: biochemical pActivity 5.8
- SMN1 (survival of motor neuron 1, telomeric): biochemical pActivity 8.46
- LMNA (lamin A/C): biochemical pActivity 4.5
- HPGD (15-hydroxyprostaglandin dehydrogenase): biochemical pActivity 5.3

Compound: PD227673
